# GOCC_GAIT_COMPLEX

Organism: Mus musculus
Source: MSigDB 2026.2.Mm, GO cellular component

GAIT complex

Members (6):
Eprs1 Gapdh Gapdhrt Gapdhrt2 Rpl13a Syncrip

Exact source: GO:0097452
